# telomere tethering at nuclear periphery

Organism: Saccharomyces cerevisiae S288C
Source: Gene Ontology annotations
Aspect: biological process
Evidence codes: IBA biological aspect of ancestor; IGI genetic interaction; IMP mutant phenotype

The process in which a telomere is maintained in a specific location at the nuclear periphery.

Genes annotated directly (19):
- CTF18 (Ctf18p): acts upstream of or within, IMP PMID:16525505
- CTF8 (Ctf8p): acts upstream of or within, IMP PMID:16525505
- DCC1 (Dcc1p): acts upstream of or within, IMP PMID:16525505
- ESC1 (Esc1p): involved in, IMP PMID:27122604
- MLP1 (Mlp1p): involved in, IGI with MLP2 PMID:10638763
- MLP2 (Mlp2p): involved in, IGI with MLP1 PMID:10638763
- MPS3 (Mps3p): involved in, IMP PMID:18039933; IMP PMID:22593213
- NUP100 (FG-nucleoporin NUP100): involved in, IBA
- NUP116 (FG-nucleoporin NUP116): involved in, IBA
- NUP120 (Nup120p): involved in, IMP PMID:16418532; IBA
- NUP133 (Nup133p): involved in, IMP PMID:16418532
- NUP145 (nucleocytoplasmic transporter NUP145): involved in, IMP PMID:10638763; IMP PMID:11862215; IMP PMID:16418532; IBA
- NUP170 (Nup170p): involved in, IMP PMID:23452847
- NUP49 (FG-nucleoporin NUP49): involved in, IBA
- NUP60 (FG-nucleoporin NUP60): involved in, IMP PMID:11862215; IMP PMID:21818277; IBA
- NUP84 (Nup84p): involved in, IMP PMID:16418532
- SIR2 (NAD-dependent histone deacetylase SIR2): involved in, IMP PMID:27122604
- SIR3 (chromatin-silencing protein SIR3): involved in, IMP PMID:26399229; IMP PMID:27122604
- SIR4 (chromatin-silencing protein SIR4): involved in, IMP PMID:26399229; IMP PMID:27122604

Further genes annotated to more specific terms (2):
MPS2, NDJ1

Identifier: GO:0034398
Parent terms: is a telomere localization
Child terms with annotated genes: meiotic telomere tethering at nuclear periphery (2)
